ADGRV1 (Homo sapiens): relations recorded in curated interaction databases

ADGRV1 interacts with ADAMTS17 (BioGRID) [PMID 33961781]; ALKAL2 (BioGRID) [PMID 33961781]; AURKB (BioGRID) [PMID 31586073]; C2CD4B (BioGRID) [PMID 33961781]; CALR3 (IntAct/BioGRID) [PMID 26186194, 28514442, 33961781]; CCL19 (BioGRID) [PMID 33961781]; CD160 (BioGRID) [PMID 33961781]; CD96 (BioGRID) [PMID 26186194]; CEACAM8 (BioGRID) [PMID 33961781]; CIT (BioGRID) [PMID 31586073]; CMA1 (BioGRID) [PMID 33961781]; CSTL1 (BioGRID) [PMID 33961781]; DEFB135 (BioGRID) [PMID 33961781]; DHFR2 (BioGRID) [PMID 33961781]; DKKL1 (IntAct/BioGRID) [PMID 28514442]; DNAJC3 (BioGRID) [PMID 33961781]; DNASE2B (IntAct/BioGRID) [PMID 26186194, 28514442, 33961781]; DVL2 (BioGRID) [PMID 34299191]; EDDM3A (BioGRID) [PMID 33961781]; FAM169BP (BioGRID) [PMID 33961781]; FBXO2 (BioGRID) [PMID 33961781]; GGH (BioGRID) [PMID 26186194]; GPHA2 (IntAct/BioGRID) [PMID 26186194, 28514442, 33961781]; GPIHBP1 (BioGRID) [PMID 33961781]; HNRNPL (BioGRID) [PMID 28611215].
ADGRV1 interacts with HPSE2 (BioGRID) [PMID 33961781]; HYOU1 (BioGRID) [PMID 33961781]; IFNE (IntAct/BioGRID) [PMID 28514442, 33961781]; INSL4 (BioGRID) [PMID 33961781]; LAG3 (BioGRID) [PMID 33961781]; NMS (BioGRID) [PMID 33961781]; NTN5 (BioGRID) [PMID 33961781]; NXPH2 (IntAct/BioGRID) [PMID 26186194, 28514442, 33961781]; PDGFB (IntAct/BioGRID) [PMID 28514442, 33961781]; PDZD7 (IntAct) [PMID 20440071]; PNLIPRP1 (IntAct/BioGRID) [PMID 28514442, 33961781]; PRKN (BioGRID) [PMID 35256949]; PROK2 (BioGRID) [PMID 33961781]; PRSS1 (BioGRID) [PMID 33961781]; PRSS37 (IntAct/BioGRID) [PMID 28514442, 33961781]; PSG8 (IntAct/BioGRID) [PMID 28514442, 33961781]; PTBP3 (IntAct) [PMID 22575643]; RIGI (BioGRID) [PMID 32513696]; RNASE4 (BioGRID) [PMID 33961781]; RPL28 (IntAct/BioGRID) [PMID 28514442]; SCGB1D1 (IntAct/BioGRID) [PMID 28514442, 33961781]; SCGB1D4 (IntAct/BioGRID) [PMID 28514442, 33961781]; SERPINA12 (IntAct/BioGRID) [PMID 28514442, 33961781]; SIAE (BioGRID) [PMID 26186194]; SLAMF1 (IntAct/BioGRID) [PMID 28514442].
ADGRV1 interacts with ST8SIA4 (IntAct/BioGRID) [PMID 28514442, 33961781]; TAFA5 (BioGRID) [PMID 33961781]; TAFAZZIN (BioGRID) [PMID 26186194]; UBE2M (BioGRID) [PMID 28581483]; UCN3 (BioGRID) [PMID 33961781]; USH1C (IntAct) [PMID 16301216]; XAGE1A (IntAct/BioGRID) [PMID 28514442]; XAGE1B (IntAct/BioGRID) [PMID 28514442]; XCL1 (IntAct/BioGRID) [PMID 28514442].
ADGRV1 is in a complex with PDZD7 (IntAct/CORUM) [PMID 14681455, 25406310, 33193648]; USH2A (IntAct/CORUM) [PMID 14681455, 25406310, 33193648]; WHRN (IntAct/CORUM) [PMID 14681455, 25406310, 33193648].